# Highly expressed in Dendritic cell

Organism: Rattus norvegicus
Source: miEAA, Cellular miRNAome Highly expressed mature

microRNAs (9):
- rno-let-7c-5p
- rno-miR-191a-5p
- rno-miR-146b-5p
- rno-miR-92a-3p
- rno-miR-22-3p
- rno-miR-181a-5p
- rno-miR-378a-3p
- rno-miR-21-5p
- rno-let-7f-5p
